# Ddx51

Organism: Mus musculus
Source: miEAA, miRTarBase mature

microRNAs (3):
mmu-miR-3064-5p mmu-miR-3090-3p mmu-miR-3085-3p
